Compound: PD083944
Species: Homo sapiens
Database: Probes & Drugs

Targets (5):
- AKT1 (AKT serine/threonine kinase 1): biochemical pActivity 9.0
- CYP3A4 (cytochrome P450 family 3 subfamily A member 4): biochemical pActivity 5.89
- GSK3B (glycogen synthase kinase 3 beta): cellular pActivity 6.17
- AKT2 (AKT serine/threonine kinase 2): biochemical pActivity 7.51
- AKT3 (AKT serine/threonine kinase 3): biochemical pActivity 7.82
